Organism: Homo sapiens
Source: ChEA3 tissue library, muscle
Content: genes co-expressed with the factor in samples of this tissue

Co-expressed genes (300):
TERB1, STMND1, HMGB1P39, PRAM1, AP006285.1, AP006285.2, PRR19, HAMP, ACOXL, PDCD6IPP2, RP5-1063M23.3, KCNG4, RP11-586D19.1, COX6B2, IZUMO1, ANKRD62, SEC14L6, MORN3, AC073333.1, CATSPERB, MRPS17P1, RP11-583F2.1, MYCBPAP, RP11-570L14.1, TAS2R4,
MOGAT3, RP11-526A4.1, ZNF157, KLK10, AL136097.1, MS4A10, LCN15, AMD1P4, RHBG, CRX, RP11-52B19.10, VWA5B1, AC111200.2, NANOG, TBC1D30, SMG1P7, BNIP3P28, HMGB1P8, ZNF483, NEK5, SPATA31C1, AC017081.1, AC017081.3, C2orf92, PTPN7,
TRMT10B, ANKS4B, AC016712.1, PRLHR, GTF2IP7, CTC-539A10.7, CFAP74, ZNF674, AL023875.1, TMEM78, ZFP42, CIBAR1P2, SGK3, SLC4A5, GPR26, ZNF257, ZNF430, AF111168.1, NLRP12, AP005901.1, DLEC1, SPIB, SPATA21, ZNF141, ACKR2,
RP11-77H9.1, LA16C-431H6.6, CTB-134H23.3, CYP4A11, ERICH3, LY9, DOCK8-AS1, CYP2B7P, MEFV, ARL11, SLAMF6, LRRC74B, LPAL2, KLRK1, PIGL, AC105339.1, ZNF99, XKR5, TMEM105, ADAM3A, CASP16P, NPM1P8, FFAR1, RPSAP36, DNAH9,
SPATA31A7, FADS6, TBC1D27P, BNIP3P37, NLRC3, IRGM, UGT2B15, ZNF440, CATSPER2, ZNF549, TTC16, ZNF595, ACTG1P9, LINC03042, CYP4F8, CIMIP5, RP11-820K3.3, ZNF675, ZNF737, CTRC, GUSBP5, ZNF665, IAPP, STRC, CLNK,
SPIRE2, AC009060.1, ONECUT3, ZNF100, RP11-483G21.3, CCDC27, HRH4, ZNF90P3, RP3-403A15.5, ZNF321P, ANKRD30B, NDE1P2, AC027612.3, RNF222, DIRAS2, BEND2, SLC28A2, MEIOC, ZNF429, DDX25, SDR42E1, SPN, BCL2L15, ASZ1, DMBT1L1,
ZNF726, TTYH1, AKR1D1, CFAP221, SMG1P6, TMPRSS12, ZNF283, ECT2L, SLC36A3, SCART1, TSEN2, CFAP97D1, AC109486.1, RINL, NOTO, CFHR3, ZNF169, UNC79, ZNF713, SEC14L4, ZNF876P, SLC60A1, RP11-480I12.9, SANBR, SNTN,
ZNF891, HERC2P4, TPM4P1, LINC02898, CAPS, ZNF383, CCDC62, SYCP1, LGSN, AQP6, ACTG1P10, TSLIG3C, ZNF626, KLRG1, FLJ42102, PLPP2, FAM106A, UGT1A1, ALOX12P2, TRAPPC2, RPL21P135, CCR4, OR4F13P, DISP2, ZNF506,
MAP3K15, SERBP1P6, TMPRSS11BNL, AICDA, GRAMD4P7, NWD1, ZNF774, G6PC1, RP5-1000K24.2, SPP2, ZNF826P, TMPRSS11B, RP11-618N24.1, OR7E94P, RP11-347C12.1, POU5F1B, BNIPL, ATG10, GPR82, ATP5PDP4, RP11-216N14.7, PMCHL1, TSPAN10, PRR27, SNTG2,
KCNMB1, ARL17B, CDC20B, PPP5D1P, RP11-767N6.2, ZNF676, IL12RB1, HOGA1, GUSBP2, POLN, RP11-566K19.12, RPL23AP32, SCLY, NPFFR1, HTRA4, ZBTB8B, FRRS1L, TTC6, RP11-286N22.8, FBXO27, EIF4BP5, VMAC, RP11-346M5.1, CNGB1, HADHAP1,
TBX6, BCORP1, GGNBP1, CTC-543D15.1, ABCB9, TDRD1, AC019109.1, UQCRHL, RIPPLY3, ST8SIA6, ATP1B1P1, ZNF382, ZNF347, ARGFXP2, HTR3B, CTCFL, RPL7P52, L3MBTL4, NPM1P37, ZNF708, ABCC9, SH2D6, AC010240.2, ZNF431, MACROD2,
HMGB1P14, ZNF714, RPS4XP14, ZNF234, ZC3H12B, NPIPB6, ABCC11, TPT1P10, BTF3P12, TCEANC, CFAP107, ADGRE4P, ZNF492, LILRB1, RP11-294O2.1, BMS1P10, ZNF85, C2orf81, RP11-402K9.1, RPS6KA5, ZNF620, SLC60A2, ZNF557, NBPF2P, CNR2

Transcription factor: ZNF208 (zinc finger protein 208)
